Transcription factor: ZNF835 (zinc finger protein 835)
Species: Homo sapiens
Database: ChEA3 tissue library, breast
Content: genes co-expressed with the factor in samples of this tissue

Co-expressed genes (300):
NLRP12, AICDA, ZNF554, CA14, TSPAN10, HMGB1P39, CEACAM22P, ART4, NMNAT1, FOXL2NB, ZNF383, CTD-3088G3.8, ZNF843, CCNB3P1, LRTOMT, IDO2, DRAXIN, SIGLEC8, MOBP, CCL16, NICN1, IZUMO1, ZNF345, RP11-153I24.5, RP11-365F18.3,
FAM151B, LRRC37A9P, FRMPD1, RP11-15G8.1, MORN3, ASB18, ZBTB8B, PSPN, EXD1, RP1-296G17.3, ADGRG2, RP11-111M22.2, LRRC2, RGSL1, ZIK1P1, ATP1A4, RP11-339B9.1, MSANTD1, ZNF665, ZNF716, CLLU1, OR7D2, C2orf92, CCDC150, ZNF225,
SEC14L6, GALNT9, ZNF713, BNIP3P28, HYKK, MRLN, MTCO1P25, SPACA9, MDS2, FADS6, HYAL4, RP11-58E21.1, NPFFR1, MAP1LC3C, CTB-134H23.3, CRX, DAND5, RP11-307A17.2, TCF23, LRRTM4, PNLIPRP1, FAM153B, LRRC57, FAAP24, HSPE1P10,
C2orf81, PRR23C, RNF125, SAG, ALOX12P2, KLHL26, TMEM236, ZNF674, SLC26A8, FBXO48, ZNF556, DAPK2, CEP112, RFTN2, LILRA5, VSIG1, APOBEC3D, AP4S1, AC025335.1, CCDC38, GTF2IP7, CRPPA, HAP1, AP005901.1, LRMDA,
KCTD19, AC019109.1, TNFRSF9, UQCRHL, RP11-15J10.8, SLC25A34, AC110926.4, ZNF490, CA5A, C16orf95, CASP16P, ZBTB8A, ZNF583, ACKR2, SCIMP, RP11-124D2.7, SLC7A9, CFAP97D1, PSMD10P2, NOS1, AC016712.1, ZNF726, TMEM266, CDH7, FFAR4,
ASPA, RP11-169L17.3, TRMT9B, AC156455.2, IZUMO2, ANXA13, CHST6, RP1-34L19.1, WHAMM, ZNF611, GALR1, TERB2, SLC7A14, SNX29P2, SPN, CYB5R5, ODCP, RP11-308D16.2, HRH4, MPP4, ANKRD45, GEMIN6, RP11-809N15.3, RP11-231P20.2, ATCAY,
NME6, DACT3, CFAP74, NANOG, OLA1P3, DHODH, PLCXD1, ZNF684, RP11-2I17.1, RP13-198D9.4, CLNK, OPRD1, RP11-266I3.1, CATSPERG, KCNA7, PMCHL1, HINFP, BRDT, ZNF90, ZNF90P3, CFAP221, SLC24A4, SPMIP8, ZNF321P, ZNF829,
IGHVII-20-3, C5AR2, LRRN4CL, ARHGAP42P4, SCAI, BCL2L14, RP11-44D5.1, CTC-281F24.3, CELA2A, CTD-2547L16.3, MKRN9P, LYRM4, EIF1AY, LRRC74B, PABPC1P8, AC002429.5, ACTG1P9, CTSLP2, RASGRP4, TMEM116, MTND1P10, TRMT10B, NYAP2, KSR2, PKNOX1,
MTND2P12, SCN3B, EBPL, FAM90A24, KRTAP9-6, SLC51A, NOS2P3, INPP5B, EFCAB11, ONECUT3, AP006285.1, AP006285.2, BSND, OR51E2, ACBD7, ZNF793, RP11-822E23.6, RPS6KA5, KIR3DX1, XKR5, ZNF506, TCEANC2, RPL21P135, AC012454.4, ARIH2OS,
RP11-444E17.6, PKD1L2, WDR31, CCR4, CYP17A1, CCDC158, TMEM169, ZSCAN5A, LRRC37A5P, FBXO36, PABPC1P6, FAM161A, LRRC36, RP11-157L3.11, GOLGA8R, SLC36A2, DUSP28, SLC4A5, ZNF396, ZNF470, PRXL2C, TIPE3, ATP1B4, FAM221A, RPS6P20,
TRPV3, PPP5D1P, PCDHB1, SNRNP35, PRDM7, LRP2BP, ABCB5, ABHD1, SLC27A5, DNAH9, ARHGAP42P5, VWC2, METTL2B, TVP23A, SMIM8, CTD-2651B20.5, ST18, ZNF566, EFHB, RP11-820K3.3, NFKBIA, MYL10, TAC4, CTD-2521M24.4, MEIOC,
CD180, MS4A10, CRYBB2P1, SPACA6, AL354828.2, USP17L2, KCNT1, KIF6, DDX25, DNAI4, ZNF549, MCF2L2, AS3MT, RP11-286N22.8, KIRREL3, RP5-1000K24.2, KLHL6, CFAP68, WDR93, NPHP1, SLC5A5, AC005281.1, TSLIG3C, CEP76, SMIM31
